# tRNA (guanine(10)-N2)-methyltransferase activity

Organism: Bos taurus
Source: Gene Ontology annotations
Aspect: molecular function
Evidence codes: IEA electronic annotation; ISS sequence or structural similarity

Catalysis of the reaction: guanosine(10) in tRNA + S-adenosyl-L-methionine = H+ + N(2)-methylguanosine(10) in tRNA + S-adenosyl-L-homocysteine.

Genes annotated directly (1):
- TRMT11 (tRNA methyltransferase 11 homolog): enables, IEA; ISS

Identifier: GO:0160102
Synonyms: tRNA (guanine(10)-N(2))-methyltransferase activity; tRNA (guanosine(10)-N(2))-methyltransferase activity
Parent terms: is a N-methyltransferase activity; is a tRNA (guanine) methyltransferase activity
